Organism: Homo sapiens
Source: Harmonizome dataset GO Biological Process Annotations 2015
Set type: biological process

Genes (7):
- AMBP (alpha-1-microglobulin/bikunin precursor)
- BLVRA (biliverdin reductase A)
- BLVRB (biliverdin reductase B)
- HMOX1 (heme oxygenase 1)
- HMOX2 (heme oxygenase 2)
- UGT1A1 (UDP glucuronosyltransferase family 1 member A1)
- UGT1A4 (UDP glucuronosyltransferase family 1 member A4)

Gene list: tetrapyrrole catabolic process
The chemical reactions and pathways leading to the breakdown of tetrapyrroles, natural pigments containing four pyrrole rings joined by one-carbon units linking position 2 of one pyrrole ring to position 5 of the next. (Gene Ontology, GO_0033015)
Link: http://amigo.geneontology.org/amigo/term/GO:0033015
